# Vasculitis

Organism: Homo sapiens
Source: PanelApp Australia gene panels (green: diagnostic grade; amber: borderline; red: low evidence)

This panel was developed and is maintained by VCGS.

Genes on the panel (118):
- ACP5 (acid phosphatase 5, tartrate resistant): green, (unknown)
- ACTA2 (actin alpha 2, smooth muscle): green, (unknown)
- ADA2 (adenosine deaminase 2): green, (both monoallelic and biallelic; Vasculitis, autoinflammation, immunodeficiency, and haematologic defects syndrome, MIM# 615688) PMID:24552284 PMID:24552285
- ADAM17 (ADAM metallopeptidase domain 17): red, (biallelic; Inflammatory skin and bowel disease, neonatal, 1, MIM# 614328; Recurrent infections) PMID:22010916 PMID:29560122
- ADAR (adenosine deaminase RNA specific): green, (unknown)
- AICDA (activation induced cytidine deaminase): green, (unknown)
- APOA1 (apolipoprotein A1): green, (unknown)
- APOA2 (apolipoprotein A2): red, (biallelic; Apolipoprotein A-II deficiency; {Hypercholesterolemia, familial, modifier of} MIM#143890) PMID:2107739
- BMPR2 (bone morphogenetic protein receptor type 2): green, (unknown)
- BTK (Bruton tyrosine kinase): green, (unknown)
- C1QA (complement C1q A chain): green, (unknown)
- C1QB (complement C1q B chain): green, (unknown)
- C1QC (complement C1q C chain): green, (unknown)
- C1R (complement C1r): green, (unknown)
- C2 (complement C2): green, (unknown)
- C3 (complement C3): green, (unknown)
- C4A (complement C4A (Chido/Rodgers blood group)): amber, (other; C4a deficiency MIM#614380; susceptibility systemic lupus erythematosus) PMID:22387014 PMID:22737222
- C5 (complement C5): green, (unknown)
- C6 (complement C6): green, (unknown)
- C7 (complement C7): green, (unknown)
- C8A (complement C8 alpha chain): amber, (biallelic; C8 deficiency, type I MIM#613790) PMID:9759902 PMID:32769119
- C8B (complement C8 beta chain): green, (unknown)
- C9 (complement C9): green, (unknown)
- CASP10 (caspase 10): green, (unknown)
- CASP8 (caspase 8): red, (biallelic; Autoimmune lymphoproliferative syndrome, type IIB MIM#607271) PMID:12353035 PMID:25814141
- CBS (cystathionine beta-synthase): green, (unknown)
- CD40LG (CD40 ligand): green, (unknown)
- CFH (complement factor H): green, (unknown)
- CFHR5 (complement factor H related 5): green, (unknown)
- CFI (complement factor I): green, (unknown)
- CFP (complement factor properdin): green, (unknown)
- COL3A1 (collagen type III alpha 1 chain): green, (unknown)
- COL4A1 (collagen type IV alpha 1 chain): green, (unknown)
- COL7A1 (collagen type VII alpha 1 chain): green, (unknown)
- CST3 (cystatin C): amber, (monoallelic; Cerebral amyloid angiopathy, MIM# 105150) PMID:3495457
- CYBA (cytochrome b-245 alpha chain): green, (unknown)
- CYBB (cytochrome b-245 beta chain): green, (unknown)
- DCLRE1C (DNA cross-link repair 1C): red, (unknown)
- DNASE1 (deoxyribonuclease 1): red, (monoallelic; {Systemic lupus erythematosus, susceptibility to} - MIM#152700)
- DNASE1L3 (deoxyribonuclease 1L3): green, (unknown)
- DOCK8 (dedicator of cytokinesis 8): green, (unknown)
- FAS (Fas cell surface death receptor): green, (unknown)
- FASLG (Fas ligand): green, (unknown)
- FBN1 (fibrillin 1): red, (unknown)
- FERMT1 (FERM domain containing kindlin 1): green, (unknown)
- FGA (fibrinogen alpha chain): green, (unknown)
- FOXP3 (forkhead box P3): green, (unknown)
- G6PC3 (glucose-6-phosphatase catalytic subunit 3): green, (unknown)
- GLA (galactosidase alpha): green, (unknown)
- GSN (gelsolin): green, (unknown)
- GUCY1A1 (guanylate cyclase 1 soluble subunit alpha 1): green, (unknown)
- GUCY2C (guanylate cyclase 2C): green, (unknown)
- HCK (HCK proto-oncogene, Src family tyrosine kinase): amber, (monoallelic; Autoinflammation with pulmonary and cutaneous vasculitis, MIM#620296) PMID:34536415
- HPS1 (HPS1 biogenesis of lysosomal organelles complex 3 subunit 1): green, (unknown)
- HPS4 (HPS4 biogenesis of lysosomal organelles complex 3 subunit 2): green, (unknown)
- HPS6 (HPS6 biogenesis of lysosomal organelles complex 2 subunit 3): green, (unknown)
- HTRA1 (HtrA serine peptidase 1): green, (unknown)
- ICOS (inducible T cell costimulator): green, (unknown)
- IKBKG (inhibitor of nuclear factor kappa B kinase regulatory subunit gamma): green, (unknown)
- IL10 (interleukin 10): green, (unknown)
- IL10RA (interleukin 10 receptor subunit alpha): green, (unknown)
- IL10RB (interleukin 10 receptor subunit beta): green, (unknown)
- IL1RN (interleukin 1 receptor antagonist): green, (unknown)
- IL2RA (interleukin 2 receptor subunit alpha): green, (unknown)
- IL36RN (interleukin 36 receptor antagonist): green, (unknown)
- ITGB2 (integrin subunit beta 2): green, (unknown)
- LPIN2 (lipin 2): green, (unknown)
- LRBA (LPS responsive beige-like anchor protein): green, (unknown)
- LYN (LYN proto-oncogene, Src family tyrosine kinase): green, (monoallelic; Autoinflammatory disease, systemic, with vasculitis, MIM# 620376) PMID:36932076 PMID:36122175
- LYZ (lysozyme): green, (unknown)
- MASP2 (MBL associated serine protease 2): red, (biallelic; MASP2 deficiency, MIM# 613791)
- MBL2 (mannose binding lectin 2): red, (monoallelic; {Chronic infections, due to MBL deficiency} 614372)
- MEFV (MEFV innate immunity regulator, pyrin): green, (unknown)
- MVK (mevalonate kinase): green, (unknown)
- NCF1 (neutrophil cytosolic factor 1): green, (unknown)
- NCF2 (neutrophil cytosolic factor 2): green, (biallelic; Chronic granulomatous disease 2, autosomal recessive, MIM# 233710) PMID:7795241 PMID:10498624
- NCF4 (neutrophil cytosolic factor 4): green, (biallelic; Granulomatous disease, chronic, autosomal recessive, cytochrome b-positive, type III MIM#613960) PMID:19692703 PMID:16880254
- NLRP12 (NLR family pyrin domain containing 12): green, (monoallelic; Familial cold autoinflammatory syndrome 2 - MIM#611762) PMID:18230725 PMID:21360512
- NLRP3 (NLR family pyrin domain containing 3): green, (unknown)
- NOD2 (nucleotide binding oligomerization domain containing 2): red, (monoallelic; Blau syndrome, MIM# 186580) PMID:15459013 PMID:23699845
- NOTCH3 (notch receptor 3): green, (both monoallelic and biallelic (but biallelic mutations cause a more severe disease form); neurodevelopmental disorder MONDO:0700092, NOTCH3-related; Cerebral arteriopathy with subcortical infarcts and leukoencephalopathy 1 MIM#125310) PMID:31960911
- NRAS (NRAS proto-oncogene, GTPase): green, (unknown)
- PIK3R1 (phosphoinositide-3-kinase regulatory subunit 1): green, (unknown)
- PLCG2 (phospholipase C gamma 2): green, (unknown)
- PLD4 (phospholipase D family member 4): green, (biallelic; Systemic lupus erythematosus 18, MIM# 621369)
- PRF1 (perforin 1): green, (unknown)
- PRKCD (protein kinase C delta): green, (unknown)
- PSMB8 (proteasome 20S subunit beta 8): green, (unknown)
- PSTPIP1 (proline-serine-threonine phosphatase interacting protein 1): green, (monoallelic; Autoinflammatory syndrome with cytopenia, hyperzincemia, and hypercalprotectinemia, MIMM# 601979)
- PTEN (phosphatase and tensin homolog): green, (unknown)
- RBCK1 (RANBP2-type and C3HC4-type zinc finger containing 1): green, (unknown)
- RET (ret proto-oncogene): green, (unknown)
- RNASEH2A (ribonuclease H2 subunit A): green, (unknown)
- RNASEH2B (ribonuclease H2 subunit B): green, (unknown)
- RNASEH2C (ribonuclease H2 subunit C): green, (unknown)
- RNF213 (ring finger protein 213): green, (unknown)
- SAMHD1 (SAM and HD domain containing deoxynucleoside triphosphate triphosphohydrolase 1): green, (biallelic; Aicardi-Goutieres syndrome 5, MIM# 612952) PMID:19525956 PMID:21102625
- SERPING1 (serpin family G member 1): green, (unknown)
- SH2D1A (SH2 domain containing 1A): green, (unknown)
- SKIC2 (SKI2 subunit of superkiller complex): green, (unknown)
- SKIC3 (SKI3 subunit of superkiller complex): green, (unknown)
- SLC29A3 (solute carrier family 29 member 3): green, (unknown)
- SLC2A10 (solute carrier family 2 member 10): green, (unknown)
- SLC37A4 (solute carrier family 37 member 4): green, (unknown)
- STING1 (stimulator of interferon response cGAMP interactor 1): green, (monoallelic; STING-associated vasculopathy, infantile-onset, MIM# 615934)
- STX11 (syntaxin 11): green, (unknown)
- STXBP2 (syntaxin binding protein 2): green, (unknown)
- TAP2 (transporter 2, ATP binding cassette subfamily B member): green, (biallelic; Bare lymphocyte syndrome, type I, due to TAP2 deficiency MIM# 604571; Low CD8) PMID:7517574 PMID:9232449
- TGFBR1 (transforming growth factor beta receptor 1): green, (unknown)
- TGFBR2 (transforming growth factor beta receptor 2): green, (unknown)
- TNFRSF1A (TNF receptor superfamily member 1A): green, (monoallelic; Periodic fever, familial, MIM#	142680) PMID:10199409
- TRAP1 (TNF receptor associated protein 1): red, (unknown)
- TREX1 (three prime repair exonuclease 1): green, (unknown)
- TRNT1 (tRNA nucleotidyl transferase 1): green, (unknown)
- TTR (transthyretin): green, (unknown)
- UNC13D (unc-13 homolog D): green, (unknown)
- WAS (WASP actin nucleation promoting factor): green, (unknown)
- WDR1 (WD repeat domain 1): red, (biallelic; Periodic fever, immunodeficiency, and thrombocytopenia syndrome, MIM#150550; Neutropaenia) PMID:27994071 PMID:27557945

Parent terms: is a Immunological disorders
